Organism: Saccharomyces cerevisiae S288C
Source: Gene Ontology annotations
Aspect: molecular function
Evidence codes: IBA biological aspect of ancestor; IEA electronic annotation

Genes annotated directly (4):
- EEB1 (medium-chain fatty acid ethyl ester synthase/esterase): enables, IBA
- MGL2 (putative carboxylic ester hydrolase): enables, IBA
- EAT1 (putative hydrolase): enables, IEA
- EHT1 (medium-chain fatty acid ethyl ester synthase/esterase): enables, IBA

GO term: acetylesterase activity
Catalysis of the reaction: an acetic ester + H2O = an alcohol + acetate.
Identifier: GO:0008126
Parent terms: is a short-chain carboxylesterase activity
